Organism: Homo sapiens
Source: Harmonizome dataset HMDB Metabolites of Enzymes
Set type: metabolite
Association: protein-metabolite associations by manual literature curation
Measurement: association by literature curation

Genes (34):
APOA1, APOA4, APOA5, APOB, APOC3, APOE, CD36, CEL, CES1, CETP, CPT1A, CPT1B, CPT2, DGAT1, DGAT2, LIPA, LIPC, LIPE, LIPF, LIPG, LPL, MGLL, MOGAT1, MOGAT2, MOGAT3,
MTTP, P4HB, PLB1, PNLIP, PNLIPRP1, PNLIPRP2, PNPLA3, PNPLA4, SLC27A1

Gene list: TG(14:1(9Z)/22:4(7Z,10Z,13Z,16Z)/20:3n6)
Link: http://www.hmdb.ca/metabolites/HMDB48218
